Generalized torsion dystonia
Homo sapiens, Enrichr library Rare Diseases GeneRIF ARCHS4 Predictions

Set type: genes associated with a disease
Resource: https://www.ncbi.nlm.nih.gov/gene/about-generif

Genes (200):
KIF1A, TPPP, SYN2, VSNL1, HCN2, CDC123, ASPNAT, PRAMEF22, RUNDC3A, YWHAB, JPH3, PDCL3, CNTNAP1, DNMT3L, KCNS1, KCNQ2, PRR35, FAM131B, SPOCK1, FAM163B, GRM4, SNAP25, RAB3A, HPCAL4, STXBP1,
NCDN, RIMS3, AK5, FBXL16, DNM1, FAM151A, LGI3, SV2B, NRXN2, PRKAR1B, RAN, GPRC5B, RP11-265D19.6, NAPB, GHITM, TMEM151A, ARGFX, NCS1, MTURN, SYP, UNC5A, PPP2R2C, CYCS, ATP1A3, PAK1IP1,
DLG4, TMEM151B, CPLX1, NRGN, KNSTRN, VAMP2, CLIP3, PSMC2, SNCB, RP11-88I21.1, DIRAS2, RP5-1187M17.10, TIMM23, OLFM1, PSMD2, CHN1, VDAC2, SYNGR1, RAPGEF4, CAMKK2, GABRA1, SULT4A1, SYT1, RPH3A, HAPLN4,
CABP1, PRR18, PSMD11, IDS, CASKIN1, BRSK1, SCN1B, MRPL47, MAP6D1, CA11, SYN1, BZW1, PRAMEF19, PSMD14, MRPL15, KCNT1, AGAP2, SLC6A1, IQSEC3, ABCF2, SLC6A17, GET3, CADM3, NOP16, ABCA2,
CPLX2, PPIA, GABRD, PRDX1, SYT2, CBLN3, TXNDC9, MBP, SEPTIN4, CTB-25J19.1, ZSCAN5B, PHB1, PRNP, KIF5A, CACYBP, CEND1, FOXR1, SLC17A7, SLC12A5, MAP1A, CAMK2B, YWHAH, CARNS1, KCNC1, MAG,
KCNA2, CHRM1, KHDC1L, TMEM235, SNPH, SCAMP5, ATP2B2, SPTBN4, AP2M1, HSPA8, TMEM59L, CCT3, SPRYD3, MAPK8IP2, NDRG4, KIAA0513, PPFIA4, SLC8A2, RBFOX3, CCT6A, PACSIN1, DPRX, NGEF, LYNX1, PLEKHB1,
MOG, PLEKHB2, ADAM11, PNMA8B, GNAO1, TMX2, CALM1, HIPK4, ABCE1, PRPF4, PRAMEF18, GRPEL1, DUXA, QDPR, SLC6A7, PRRT1, CNP, CCNB1, PAQR6, REEP5, DLGAP1, GRIN2C, ILF2, BRIX1, FAIM2,
GAS7, PRAMEF4, DNAJA1, NPTX1, COPS3, HDGFL1, RASGRF1, GRIN1, CAMK2A, APLP1, PSMA5, CCT5, PGAM1, DNAJC6, STX1B, RTN3, ZNF280A, KCNJ9, SLC25A5, PSD, KLC2, SNAP91, PHYHIP, RBM8A, DBNDD2
